Set: MP:0002114 abnormal axial skeleton morphology
Species: Mus musculus
Database: Enrichr library MGI Mammalian Phenotype 2017
Set type: genes associated with a phenotype

Genes (74):
Kdm6b, Tgfbr3, En1, Bmp7, Fgfr2, Ryr1, Nkx3-2, Lfng, Ihh, Npr2, Chsy1, Zbtb16, Gdf11, Idua, Mesp2, Col2a1, Rarg, Slc30a5, Fgf18, Lmna, Bpnt2, Smarcad1, Enpp1, Zmpste24, Mdfi,
Axin1, Dym, Sp7, Hoxc8, Uncx, Cbfb, Brca2, Zic3, Tfap2a, Nog, Acp5, Eif2ak3, Hells, Fgfr1, Gusb, Tacc3, Dll1, Psip1, Pcgf2, Nell1, Npr3, Shh, Fgfr3, Sfn, Rai1,
Mmp14, Rxra, Gli3, Ror2, Dll3, Hoxc13, Fgf23, Phc2, Tshz1, Cdo1, Hoxa10, Mtf2, Cacna1s, Tbx18, Pds5b, Dhrs3, Tcf15, Pthlh, Pbx1, Mta2, Ccn2, Msx2, Psen1, Foxc1
